Relations of Homo sapiens DCUN1D2 in curated interaction databases, through Pathway Commons

DCUN1D2 interacts with APP (BioGRID) [PMID 21832049]; CAND1 (BioGRID) [PMID 26906416]; CARM1 (BioGRID) [PMID 33961781]; CUL1 (IntAct/DIP/BioGRID) [PMID 19617556, 23201271, 26906416]; CUL2 (IntAct/DIP/BioGRID) [PMID 19617556, 23201271, 26906416, 28581483]; CUL3 (IntAct/DIP/BioGRID) [PMID 19617556, 23201271, 26906416]; CUL4A (IntAct/DIP/BioGRID) [PMID 19617556, 23201271, 26906416, 36688959]; CUL4B (IntAct/DIP/BioGRID) [PMID 19617556, 23201271, 26906416, 33961781]; CUL5 (IntAct/DIP/BioGRID) [PMID 19617556, 23201271, 26906416]; DCAF6 (BioGRID) [PMID 36688959]; DCUN1D1 (IntAct/BioGRID) [PMID 21145461]; ELOB (BioGRID) [PMID 26906416]; FEM1B (BioGRID) [PMID 33961781]; GAP43 (BioGRID) [PMID 33961781]; INPPL1 (BioGRID) [PMID 33961781]; KBTBD7 (BioGRID) [PMID 33961781]; KCTD3 (BioGRID) [PMID 33961781]; KLHL18 (BioGRID) [PMID 33961781]; KLHL24 (BioGRID) [PMID 33961781]; KLHL42 (BioGRID) [PMID 33961781]; MAP3K1 (BioGRID) [PMID 25260751]; RBX1 (BioGRID) [PMID 26906416]; RNF7 (BioGRID) [PMID 26906416]; SCCPDH (BioGRID) [PMID 33961781]; SCRIB (BioGRID) [PMID 33961781].
DCUN1D2 interacts with SPRTN (BioGRID) [PMID 33567341]; UBA1 (IntAct) [PMID 25260751]; UBE2F (BioGRID) [PMID 23201271]; UBE2M (IntAct/DIP/BioGRID) [PMID 19617556, 23201271, 26906416, 28581483]; UBE2N (IntAct) [PMID 25260751]; UBE2V1 (IntAct) [PMID 25260751]; USP25 (BioGRID) [PMID 33961781]; ZC3HC1 (BioGRID) [PMID 33961781].